Gene list: Small_Intestine-mast cell
Species: Homo sapiens
Database: Harmonizome dataset Tabula Sapiens Gene-Cell Associations
Description: mast cell from small intestine associated with CL_0000097 (Tabula Sapiens)
Set type: cell type
Association: gene-cell type associations by differential expression of gene across cell types
Measurement: gene expression by RNA-seq

Genes (100):
TPSAB1, IL13, HPGDS, SYCP2L, CDK15, GCSAML, SLC8A3, KIT, IL33R, TPSD1, CHN2, SLC18A2, AREG, FFAR3, WNK3, SIGLEC6, BATF, GSTM5, GATA2, TPSG1, MS4A4E, ADCYAP1, TTN, PRPS2, ENO3,
TPM1, BIRC3, GSTM3, ABCA3, HACD1, CTSG, SAMSN1, CACNA2D2, FDX1, PDE6A, MYLK3, EEF1A2, ENPP3, RBBP8, CSTB, SLC8A1, MYH7B, CTRC, ALPK2, MYL4, RAB11FIP3, TCAP, APOA1, SFTPD, BAMBI,
PBLD, CCDC141, SLC25A4, MLLT11, LAPTM4B, PKIA, OBSCN, ACP5, PFKP, KCNH2, SRGN, AKR1B1, ADAM12, EMC10, TNFAIP3, CRYAB, SLC45A3, NAV1, LPCAT1, CCL18, CACNB2, ALDOB, GSTM2, NKX3-1, GPR65,
TMOD1, CMBL, CRYL1, SLC3A1, STRIP2, HHIP, PPP1R12B, ISYNA1, PM20D1, GALC, GCHFR, CFAP54, FADS2, RNF152, NEB, SPINK1, ECHDC3, ILDR2, FAM167A, MLF1, PIM2, SLC30A3, SLC27A2, SOX12, DUOX1
